# cellular modified amino acid catabolic process

Organism: Homo sapiens
Source: Harmonizome dataset GO Biological Process Annotations
Set type: biological process
Association: gene-biological process associations from curated gene annotations
Measurement: association by literature curation

The chemical reactions and pathways resulting in the breakdown of compounds derived from amino acids, organic acids containing one or more amino substituents. (Gene Ontology, GO_0042219)

Genes (16):
- GOT2 (glutamic-oxaloacetic transaminase 2)
- GGT1 (gamma-glutamyltransferase 1)
- PCYOX1 (prenylcysteine oxidase 1)
- ALDH1L2 (aldehyde dehydrogenase 1 family member L2)
- PRODH (proline dehydrogenase 1)
- ALDH4A1 (aldehyde dehydrogenase 4 family member A1)
- GGACT (gamma-glutamylamine cyclotransferase)
- KYAT1 (kynurenine aminotransferase 1)
- PCYOX1L (prenylcysteine oxidase 1 like)
- KYNU (kynureninase)
- ALDH1L1 (aldehyde dehydrogenase 1 family member L1)
- AHCY (adenosylhomocysteinase)
- DIO3 (iodothyronine deiodinase 3)
- HOGA1 (4-hydroxy-2-oxoglutarate aldolase 1)
- MTRR (5-methyltetrahydrofolate-homocysteine methyltransferase reductase)
- ABHD12 (abhydrolase domain containing 12, lysophospholipase)

Link: http://amigo.geneontology.org/amigo/term/GO:0042219
